Oculootofacial dysplasia
Homo sapiens, Enrichr library Rare Diseases AutoRIF Gene Lists

Set type: genes associated with a disease
Resource: https://amp.pharm.mssm.edu/geneshot/

Genes (102):
- BAD (BCL2 associated agonist of cell death)
- COL2A1 (collagen type II alpha 1 chain)
- HGD (homogentisate 1,2-dioxygenase)
- AGA (aspartylglucosaminidase)
- GAN (gigaxonin)
- IL10 (interleukin 10)
- ANG (angiogenin)
- DSP (desmoplakin)
- TLR4 (toll like receptor 4)
- TG (thyroglobulin)
- FBN1 (fibrillin 1)
- TNF (tumor necrosis factor)
- KRAS (KRas proto-oncogene, GTPase)
- COIL (coilin)
- BAX (BCL2 associated X, apoptosis regulator)
- IKBKG (inhibitor of nuclear factor kappa B kinase regulatory subunit gamma)
- MVD (mevalonate diphosphate decarboxylase)
- MYC (MYC proto-oncogene, bHLH transcription factor)
- GATA3 (GATA binding protein 3)
- CD44 (CD44 molecule (IN blood group))
- CAD (carbamoyl-phosphate synthetase 2, aspartate transcarbamylase, and dihydroorotase)
- SMAD4 (SMAD family member 4)
- RUNX1 (RUNX family transcription factor 1)
- ASXL1 (ASXL transcriptional regulator 1)
- GJA1 (gap junction protein alpha 1)
- ACD (ACD shelterin complex subunit and telomerase recruitment factor)
- KY (kyphoscoliosis peptidase)
- REN (renin)
- MUC2 (mucin 2, oligomeric mucus/gel-forming)
- EDAR (ectodysplasin A receptor)
- CIC (capicua transcriptional repressor)
- BRAF (B-Raf proto-oncogene, serine/threonine kinase)
- TP53 (tumor protein p53)
- WDR35 (WD repeat domain 35)
- CD68 (CD68 molecule)
- DEPDC5 (DEP domain containing 5, GATOR1 subcomplex subunit)
- RUNX2 (RUNX family transcription factor 2)
- ATM (ATM serine/threonine kinase)
- C2 (complement C2)
- CCN6 (cellular communication network factor 6)
- FOXF1 (forkhead box F1)
- CEACAM5 (CEA cell adhesion molecule 5)
- FGFR2 (fibroblast growth factor receptor 2)
- MSC (musculin)
- ACE (angiotensin I converting enzyme)
- MTOR (mechanistic target of rapamycin kinase)
- SCD (stearoyl-CoA desaturase)
- TGFB1 (transforming growth factor beta 1)
- FGFR3 (fibroblast growth factor receptor 3)
- COL1A1 (collagen type I alpha 1 chain)
- IL6 (interleukin 6)
- NF1 (neurofibromin 1)
- TRPV4 (transient receptor potential cation channel subfamily V member 4)
- BCR (BCR activator of RhoGEF and GTPase)
- SHOX (SHOX homeobox)
- KIT (KIT proto-oncogene, receptor tyrosine kinase)
- ERBB2 (erb-b2 receptor tyrosine kinase 2)
- STAT3 (signal transducer and activator of transcription 3)
- PTEN (phosphatase and tensin homolog)
- WNT10A (Wnt family member 10A)
- ESD (esterase D)
- IKBKB (inhibitor of nuclear factor kappa B kinase subunit beta)
- EDA (ectodysplasin A)
- HP (haptoglobin)
- EVC (EvC ciliary complex subunit 1)
- GNAS (GNAS complex locus)
- APC (APC regulator of Wnt signaling pathway)
- FAP (fibroblast activation protein alpha)
- CDKN2A (cyclin dependent kinase inhibitor 2A)
- IGF1 (insulin like growth factor 1)
- CAST (calpastatin)
- POR (cytochrome p450 oxidoreductase)
- SOX2 (SRY-box transcription factor 2)
- DSG2 (desmoglein 2)
- PCNA (proliferating cell nuclear antigen)
- MKI67 (marker of proliferation Ki-67)
- CASP3 (caspase 3)
- MUC5AC (mucin 5AC, oligomeric mucus/gel-forming)
- FLNA (filamin A)
- UBC (ubiquitin C)
- SOX9 (SRY-box transcription factor 9)
- NQO1 (NAD(P)H quinone dehydrogenase 1)
- SMARCAL1 (SNF2 related chromatin remodeling annealing helicase 1)
- COL1A2 (collagen type I alpha 2 chain)
- TP63 (tumor protein p63)
- CD4 (CD4 molecule)
- TET2 (tet methylcytosine dioxygenase 2)
- NODAL (nodal growth differentiation factor)
- PAH (phenylalanine hydroxylase)
- POLE (DNA polymerase epsilon, catalytic subunit)
- SRI (sorcin)
- EDARADD (EDAR associated via death domain)
- RHO (rhodopsin)
- LMNA (lamin A/C)
- PIK3CA (phosphatidylinositol-4,5-bisphosphate 3-kinase catalytic subunit alpha)
- EGFR (epidermal growth factor receptor)
- CD34 (CD34 molecule)
- SOX10 (SRY-box transcription factor 10)
- ARC (activity regulated cytoskeleton associated protein)
- PTGS2 (prostaglandin-endoperoxide synthase 2)
- MLH1 (mutL homolog 1)
- PKP2 (plakophilin 2)
